Organism: Homo sapiens
Source: Gene Ontology annotations
Aspect: molecular function
Evidence codes: IBA biological aspect of ancestor; IDA direct assay; IEA electronic annotation; IMP mutant phenotype; NAS non-traceable author statement; TAS traceable author statement

Genes annotated directly (7):
- ACD: enables, IDA (part of telomere capping; part of negative regulation of telomere maintenance via telomerase) PMID:25172512
- MCRS1 (microspherule protein 1): enables, IDA (has input TERT) PMID:15044100
- PIF1 (PIF1 5'-to-3' DNA helicase): enables, IEA
- PINX1: enables, IDA (has input TERT; part of negative regulation of telomere maintenance via telomerase) PMID:11701125; TAS PMID:15381700; IMP (has input TERT) PMID:21119197; IDA (has input TERF1) PMID:24415760; 2 more
- POT1 (protection of telomeres 1): enables, IDA (part of negative regulation of telomere maintenance via telomerase) PMID:15632080; IBA
- TEN1 (TEN1 subunit of CST complex): enables, IBA
- TNKS (tankyrase): enables, IMP (has input TERF1) PMID:25939383; IDA (has input TERF1) PMID:9822378

Shown not to apply (1):
- ERCC4 (ERCC excision repair 4, endonuclease catalytic subunit): enables, IDA PMID:18812185

GO term: telomerase inhibitor activity
Binds to and stops, prevents or reduces the activity of telomerase.
Identifier: GO:0010521
Parent terms: is a enzyme inhibitor activity
